Organism: Mus musculus
Source: Gene Ontology annotations
Aspect: molecular function
Evidence codes: IBA biological aspect of ancestor; IDA direct assay; IEA electronic annotation; ISO sequence orthology

Genes annotated directly (1):
- Ahcy (S-adenosylhomocysteine hydrolase): enables, IDA PMID:12023972; IDA PMID:7657650; IEA; IBA; 1 more

Shown not to apply (2):
- Ahcyl1 (S-adenosylhomocysteine hydrolase-like 1): enables, IDA PMID:12525476; IBA
- Ahcyl2 (S-adenosylhomocysteine hydrolase-like 2): enables, IBA

GO term: adenosylhomocysteinase activity
Catalysis of the reaction: S-adenosyl-L-homocysteine + H2O = adenosine + L-homocysteine.
Identifier: GO:0004013
Parent terms: is a hydrolase activity, acting on carbon-sulfur bonds
